Gene set: Fowlpox
Species: Homo sapiens
Database: Enrichr library DisGeNET
Set type: genes associated with a disease
Resource: https://www.disgenet.org

Genes (14):
PSG2 CEACAM7 CIITA CTAG1A CEACAM3 ICAM1 ERVW-1 CEACAM5 CD58 KLK3 HLA-C ERVK-20 MUC1 CSF2
